Organism: Danio rerio
Source: Gene Ontology annotations
Aspect: biological process
Evidence codes: IBA biological aspect of ancestor; IMP mutant phenotype; TAS traceable author statement

Genes annotated directly (3):
- gdf3 (growth differentiation factor 3): acts upstream of or within, IMP (part of mesendoderm development) PMID:29140251 | acts upstream of or within positive effect, IMP (part of mesoderm formation) PMID:29140250; IMP (part of endoderm formation) PMID:29140250
- prex1 (phosphatidylinositol-3,4,5-trisphosphate-dependent Rac exchange factor 1): acts upstream of or within, IMP PMID:22945937
- tdgf1 (teratocarcinoma-derived growth factor 1): involved in, TAS (positively regulates endoderm development; positively regulates gene expression) PMID:27545838; IBA

GO term: nodal signaling pathway
The series of molecular signals initiated by nodal protein binding to an activin receptor on the surface of a target cell, and ending with the regulation of a downstream cellular process, e.g. transcription.
Identifier: GO:0038092
Synonyms: nodal signaling; nodal signalling pathway
Parent terms: is a activin receptor signaling pathway
